normal meiosis I
Schizosaccharomyces pombe, PomBase single-locus phenotype annotations

A cellular process phenotype in which the first meiotic nuclear division is normal (i.e. indistinguishable from wild type).

Identifier: FYPO:0003563
Synonyms: normal first meiotic nuclear division; normal meiosis I progression
Parent terms: is a normal meiotic cell cycle process

Genes whose perturbation gives this phenotype (9):
- bgs2 (spore wall 1,3-beta-glucan synthase catalytic subunit Bgs2): bgs2::his3 (disruption, Null, microscopy) PMID:11069657; bgs2delta (deletion, microscopy) PMID:10922478
- clp1 (Cdc14 family protein phosphatase Clp1): clp1delta (deletion, microscopy) PMID:17032733
- dma1 (mitotic spindle checkpoint ubiquitin ligase Dma1): dma1delta (deletion, microscopy) PMID:20980623
- isp3 (protein isp3): isp3delta (deletion, microscopy) PMID:24623719
- psy1 (plasma membrane SNARE Psy1): psy1-S1 (amino_acid_mutation, Not assayed or wild type, microscopy) PMID:19202289
- spo14 (GDP/GTP exchange factor Spo14): spo14-B221 (nucleotide_mutation, Not assayed or wild type, microscopy) PMID:12631727; spo14- (unknown, Not assayed or wild type, microscopy) PMID:8203159
- spo3 (sporulation protein Spo3): spo3delta (deletion, microscopy) PMID:11739793
- spo4 (serine/threonine protein kinase (DDK family) Spo4): spo4- (unknown, Not assayed or wild type, microscopy) PMID:8203159
- spo5 (meiotic RNA-binding protein 1): spo5delta (deletion, microscopy) PMID:16896214; spo5- (unknown, Not assayed or wild type, microscopy) PMID:8203159
